Organism: Nakaseomyces glabratus CBS 138
Source: Gene Ontology annotations
Aspect: cellular component
Evidence codes: IEA electronic annotation

Genes annotated directly: located in, IEA (11):
CAGL0I07029g MIF2 CAGL0D02684g KAR3 CAGL0I09064g CAGL0I08899g CAGL0C03135g CAGL0B02673g CAGL0D05258g CAGL0E06182g CAGL0J11638g

Further genes annotated to more specific terms (4):
CAGL0E05720g, CAGL0F01397g, CAGL0M07898g, NUF2

GO term: kinetochore
A multisubunit complex that is located at the centromeric region of DNA and provides an attachment point for the spindle microtubules.
Identifier: GO:0000776
Synonyms: condensed chromosome kinetochore; condensed nuclear chromosome kinetochore
Parent terms: is a intracellular membraneless organelle; is a supramolecular complex; part of condensed chromosome, centromeric region
Child terms with annotated genes: inner kinetochore (3); outer kinetochore (4)
